Organism: Homo sapiens
Source: Blood transcription modules (Li and others, 2014)

Genes (13):
- ALAD (aminolevulinate dehydratase)
- UROD (uroporphyrinogen decarboxylase)
- TRIM10 (tripartite motif containing 10)
- HMBS (hydroxymethylbilane synthase)
- RHCE /// RHD
- KLF1 (KLF transcription factor 1)
- SPTA1 (spectrin alpha, erythrocytic 1)
- PPOX (protoporphyrinogen oxidase)
- BLVRB (biliverdin reductase B)
- YPEL4 (yippee like 4)
- RFESD (Rieske Fe-S domain containing)
- RHCE (Rh blood group CcEe antigens)
- CPOX (coproporphyrinogen oxidase)

Module: heme biosynthesis (II) (M222)
